GO term: unsaturated fatty acid biosynthetic process
Species: Mus musculus
Database: Gene Ontology annotations
Description: The chemical reactions and pathways resulting in the formation of an unsaturated fatty acid, any fatty acid containing one or more double bonds between carbon atoms.
Identifier: GO:0006636
Synonyms: unsaturated fatty acid anabolism; unsaturated fatty acid biosynthesis; unsaturated fatty acid formation; unsaturated fatty acid synthesis
Parent terms: is a fatty acid biosynthetic process; is a unsaturated fatty acid metabolic process
Child terms with annotated genes: prostanoid biosynthetic process (22); lipoxin A4 biosynthetic process (3); lipoxin B4 biosynthetic process (1)
Aspect: biological process
Evidence codes: IBA biological aspect of ancestor; IEA electronic annotation; IMP mutant phenotype; ISO sequence orthology; ISS sequence or structural similarity

Genes annotated directly (9):
- Armc5 (armadillo repeat containing 5): acts upstream of or within, IMP (occurs in white fat) PMID:39491648
- Fabp1 (fatty acid binding protein 1, liver): acts upstream of or within, IMP PMID:30910689
- Decr2 (2-4-dienoyl-Coenzyme A reductase 2, peroxisomal): involved in, IEA; ISO; ISS PMID:11514237
- Scd3 (stearoyl-coenzyme A desaturase 3): involved in, IBA; ISO
- Scd1 (stearoyl-Coenzyme A desaturase 1): involved in, IBA; ISO; IEA
- Scd4 (stearoyl-coenzyme A desaturase 4): involved in, IBA; ISO
- Fads1 (fatty acid desaturase 1): acts upstream of or within, ISO | involved in, IEA; ISO
- Fads3 (fatty acid desaturase 3): acts upstream of or within, IMP PMID:28838557 | involved in, IEA
- Scd2 (stearoyl-Coenzyme A desaturase 2): involved in, IBA; ISO

Genes annotated directly: involved in, IEA (9):
Elovl1, Elovl2, Elovl3, Elovl4, Elovl5, Elovl6, Elovl7, Fads2, Fads2b

Further genes annotated to more specific terms (25):
Alox12, Alox15, Alox8, Cd74, Cthrc1, Daglb, Hpgds, Mif, Pla2g10, Pla2g4a, Pla2g4f, Pnpla8, Prxl2b, Ptgds, Ptges, Ptges2, Ptges3, Ptges3l, Ptgis, Ptgs1, Ptgs2, Sco1, Sigmar1, Sphk1, Tbxas1
